Organism: Danio rerio
Source: Alliance of Genome Resources disease annotations
Evidence codes: IEA electronic annotation

Associated genes (1):
- nmnat1 (nicotinamide nucleotide adenylyltransferase 1): implicated via orthology, IEA based on NMNAT1 (Hsa)

Disease: spondyloepiphyseal dysplasia, sensorineural hearing loss, intellectual developmental disorder, and Leber congenital amaurosis
A syndrome characterized by early-onset retinal degeneration, sensorineural hearing loss, short stature, vertebral anomalies, epiphyseal dysplasia, and motor and intellectual delay that has material basis in homozygous or compound heterozygous mutation in NMNAT1 on chromosome 1p36.22.
Identifier: DOID:0112290
Synonyms: SHILCA; SHILCA Syndrome; SPONDYLOEPIPHYSEAL DYSPLASIA, SENSORINEURAL HEARING LOSS, IMPAIRED INTELLECTUAL DEVELOPMENT, AND LEBER CONGENITAL AMAUROSIS
Parent terms: is a autosomal recessive disease; is a spondyloepiphyseal dysplasia; is a sensorineural hearing loss; is a intellectual disability; is a Leber congenital amaurosis; is a syndrome
